NONHSAG009406
Homo sapiens, miEAA, NPInter mature

microRNAs (27):
- hsa-miR-130a-3p
- hsa-miR-139-3p
- hsa-miR-15b-5p
- hsa-miR-16-1-3p
- hsa-miR-18a-3p
- hsa-miR-18b-5p
- hsa-miR-195-3p
- hsa-miR-196b-3p
- hsa-miR-214-5p
- hsa-miR-221-3p
- hsa-miR-23a-3p
- hsa-miR-23b-3p
- hsa-miR-23c
- hsa-miR-27b-3p
- hsa-miR-34c-5p
- hsa-miR-424-5p
- hsa-miR-449a
- hsa-miR-449b-3p
- hsa-miR-455-3p
- hsa-miR-4735-5p
- hsa-miR-485-3p
- hsa-miR-497-3p
- hsa-miR-503-3p
- hsa-miR-652-3p
- hsa-miR-665
- hsa-miR-6884-5p
- hsa-miR-7-2-3p
